Organism: Homo sapiens
Source: ChEA3 tissue library, all tissues
Content: genes co-expressed with the factor in samples of this tissue

Co-expressed genes (300):
GLYATL2, HMGB1P7, PRSS48, LRRC31, TUFT1, RP11-15E18.5, EFNA1, OBP2B, RAP2B, RP3-525L6.2, NECTIN4, OCLN, SKIL, PDZD8, BCL10, RP11-305O4.2, ENO1P3, SLC39A11, TLK1, CCDC181, KRT8P2, AC007919.19, NCOA7, RP11-434I12.5, NDUFS5P1,
CHP1, PER2, LBP, TENT5A, RP11-74C1.2, SEC22B, BAG4, NAA20, TSPYL1, TMEM161BP1, TOB1, SAT1, EIF4EP1, KRT8P49, INO80D, TRIB1, MPZL3, ENPP5, MIDEAS, KL, CYSTM1, RP11-75A9.3, DNAJC3, EZR, PRELID3B,
LA16C-306E5.1, BUD13P1, WEE1, EEF1AKMT3, LSM12, DUSP10, RAB33B, CHGB, RP11-278L15.6, PRXL2C, SAR1A, GCG, ZNF859P, C3orf52, TTR, RIN2, RAB21, TM4SF1, CTTN, PTPN3, TM4SF4, TOR1AIP2, RP3-391O22.1, CSNK1A1, XX-CR54.1,
RB1CC1, RBBP5, RFX6, RP11-662B19.1, RP11-456N14.6, UBE2B, GRTP1, MYRFL, PPP6R3, BLZF1, TMEM33, SMIM22, ZNF217, EIF4E, MIER1, ELF3, SLC12A2, B3GALNT1P1, MARVELD2, LIN7C, CDKL4, PPP1CB, PARD6B, OSER1, TGIF1,
PBOV1, ELL2, RP11-631M6.3, REEP3, ATOSA, TRA2A, C3orf49, CCNB2P1, RPS20P15, CLDN4, FAM234B, ZBTB43, SRPRB, ZNF331, SSR4, ZFAND1, ARF6, THRAP3, GEM, DNAJC12, ZNF662, IFRD1, LCLAT1, ZNG1A, TRPV6,
ZFX, SAR1B, TXLNA, RP11-182I10.2, EGR1, JMJD1C, RPS16P5, PLAC1, LIPH, CTD-2311M21.2, PIK3CB, TMED4, RAB11FIP1, CRK, SELENOT, MYO5C, CCNC, DDIT3, TRIM59, PSMA3, TRIM26, DCUN1D1, ERLN, SCG5, ANKRD36C,
CTD-2568A17.1, RP11-460G11.2, PRDX3, SGPL1, STRN3, PSMB4, QTRT2, PAFAH1B2, NDUFV2, UGCG, FNIP1, TMEM236, CCDC186, JKAMP, CYB5A, RAB25, SEC31A, ANXA7, THUMPD1, GOLGA4, CPNE8, C2CD4B, CARMIL1, AC092569.2, ARFGEF3,
SLC39A9, PCSK2, BAIAP2L1, ESRP1, RGS17P1, THAP5, RP11-268I9.1, FAM76A, PDK4, SACK1F, CBR4, CAPZA1, MGST1, ANKRD13A, USP53, FHIP1A, KIAA1217, RP11-665C16.1, GPR160, CACNB2, RP11-16E23.4, TMEM208, ZNF442, ELAPOR1, YWHAQP6,
TMEM41B, SYNGR4, ODR4, FUT2, RP1-128O3.5, MTPAP, RP11-345I18.4, TVP23B, TRMT13, SCGB2A1, RIPPLY2, CYP4Z1, CSGALNACT1, SRSF6, SNRPGP5, SRP9, TMEM41A, AEBP2, SLC30A8, ZNF543, C1GALT1C1, FICD, SSR1, MYH16, GTPBP4,
FAM174B, PGM3, TMX2, BARD1, LARP4B, EXPH5, ARHGEF5, PAPSS2, TIPARP, NIPAL1, C6orf62, ICA1, PLCZ1, PFKFB2, HMGCLL1, EIF1AD, TFAP2C, RP11-244H3.4, DYNLT3, SPATA21, UBE2G1, ZNG1E, ZSCAN12P1, CPE, RP11-33B1.1,
TMEM60, CACUL1, SCGN, ARHGEF35, PATJ, GPX3, CNEP1R1, LEAP2, VSIG10, EIF2S3, RAB11FIP2, PSMB5, RP11-5A11.1, GPR82, PDXDC2P, ZNG1B, BLZF2P, RP11-175P13.3, ABHD11, SLC16A12, DNAJC24, ETV6, CLLU1, SLC41A2, POLR1C,
MTMR7, ZSCAN31, SCG2, RP11-39E3.4, GGNBP1, ZNF473, MAK16, SLC30A7, IRF2BP2, AP1M2, SLX4IP, RGPD5, SRP19, ZNF121, MPC2, SUMO1, MEIOC, AC144530.1, BANF1P1, ENPP2, SLC38A4, RP1-179N16.3, BMS1P16, CREB3L4, SLC50A1

Transcription factor: ZNF165 (zinc finger protein 165)
